positive regulation of epidermal growth factor receptor signaling pathway
Bos taurus, Gene Ontology annotations

Any process that activates or increases the frequency, rate or extent of epidermal growth factor receptor signaling pathway activity.

Identifier: GO:0045742
Synonyms: positive regulation of EGF receptor signaling pathway; positive regulation of EGF receptor signalling pathway; positive regulation of EGFR signaling pathway; up regulation of epidermal growth factor receptor signaling pathway; up-regulation of epidermal growth factor receptor signaling pathway; upregulation of epidermal growth factor receptor signaling pathway
Parent terms: is a regulation of epidermal growth factor receptor signaling pathway; is a positive regulation of ERBB signaling pathway
Regulates: positively regulates epidermal growth factor receptor signaling pathway
Aspect: biological process
Evidence codes: IBA biological aspect of ancestor; IEA electronic annotation; ISS sequence or structural similarity

Genes annotated directly (5):
- PDE6G (phosphodiesterase 6G): involved in, IBA
- SHKBP1 (SH3KBP1 binding protein 1): involved in, ISS; IBA
- AFAP1L2 (actin filament associated protein 1 like 2): involved in, IBA
- PDE6H (phosphodiesterase 6H): involved in, IBA
- TGFB1 (transforming growth factor beta 1): acts upstream of, ISS

Genes annotated directly: involved in, IEA (10):
- ADAM17 (ADAM metallopeptidase domain 17)
- ADRA2A (adrenoceptor alpha 2A)
- AGR2 (anterior gradient 2, protein disulphide isomerase family member)
- CCDC88A (coiled-coil domain containing 88A)
- DGKD (diacylglycerol kinase delta)
- GPER1 (G protein-coupled estrogen receptor 1)
- MMP9 (matrix metallopeptidase 9)
- PLAU (plasminogen activator, urokinase)
- PLAUR (plasminogen activator, urokinase receptor)
- SPRY2 (sprouty RTK signaling antagonist 2)
